# releases

Organism: Homo sapiens
Source: Harmonizome dataset GeneRIF Biological Term Annotations
Set type: biological term
Association: gene-biological term associations from literature-supported statements describing functions of genes
Measurement: association by literature curation

Genes (73):
ADAM10, ADRB1, ADRB2, APOE, BCL2, BIRC5, CD40LG, CDK1, CHEK1, CLEC4M, CPD, CTSA, CTSC, CTSG, CUEDC2, CXCL8, DICER1, DISC1, E2F1, EGLN2, ERBB2, ERBB4, EZH2, FOXO1, FOXO3,
FURIN, HSPA9, IFI16, IKBKB, IL10, IL6, KLF2, LEP, LIG3, LTA, MIR204, MUC5AC, MYC, NCK1, NDEL1, NECTIN1, NFKB1, NOX1, NPPB, PAFAH1B1, PAK4, PDE4B, PLA2G10, PLA2G2A, PLAU,
PRAME, PRKAR2A, PTAFR, PTTG1, RAC1, RPAIN, RPS6KB1, SLC2A4, SLC39A13, SLC39A7, SMAD3, SPAST, SPN, SUZ12, SYNE1, TGFA, TNFSF10, TNNT1, TP53, TUBB, WASF1, XRCC1, YY1
